Metabolic acidosis
Homo sapiens, Enrichr library Jensen DISEASES

Set type: genes associated with a disease
Resource: http://diseases.jensenlab.org/

Genes (51):
SLC4A5 ALB MMD PIK3C2A MT-CO3 CUL3 SLC4A8 GPR68 SLC4A1 HMGCL XK SLC4A10 SLC9A4 MMUT GSS SLC9A8 MB SLC9A3 BRD4 GPR4 ATP6V1B1 BTBD6 LBR PRDM10 KLHL3
SLC26A4 DPY30 DMBT1 KCNJ1 SLC4A7 SLC9A1 HLCS MLYCD ATP6V0A4 SLC12A3 WNK4 WNK1 RHCG PTH SLC9A2 PCCB RPS21 RHBG SCNN1G CA2 MGAM MIR155HG IGF1 SLC4A4 REN
OSGEP
